Signature: Immune_Ristich05_13genes
Species: Homo sapiens
Database: GeneSigDB
Description: Table 1. Gene expression profile analysis of DC Raw values are presented for each of the differentially expressed genes  followed by standard errors (parentheses). Fold decreases in HLA-G-treated DC vs. non-treated DC are also included.
Tissue: Immune
Study organism: Human
Platform: Custom cDNA Array
Source paper: PMID 15770701, Table11

Genes (13):
CD74 CD83 CLEC7A DCSTAMP DCTN2 GAPDH HLA-DMA HLA-DMB IFI30 IL1B LAMP3 PRKRA RNASE6
